RPSD
Escherichia coli K-12, Enrichr library PPI Hub Proteins

Set type: proteins that physically interact with the named protein or belong to its complex
Resource: http://amp.pharm.mssm.edu/X2K

Genes (224):
rpmA, ygiC, rlmL, rhaD, cspI, ydfX, nfuA, selB, ydfK, yghW, rpoC, pabC, folB, rpoE, yfjF, lpxA, dnaX, ybeZ, cybC, ihfB, nlpA, cspD, yhfX, sfsA, rpsP,
yggL, sspB, priC, gatB, clpA, ygcP, ynaE, racR, ybhK, entC, yacL, cspE, soxS, trkA, rsmE, rpsN, rplQ, fkpB, fliZ, rpsM, panB, waaF, plsB, bluR, pssA,
trxC, nrfG, ffh, atoC, insZ, slyD, hupB, yfiF, ybcN, recG, era, pncA, glmU, ymjA, rng, rluF, ihfA, mtfA, nusB, aidB, fpr, yciH, cbpA, prmA, rne,
intD, accD, ycfH, dctR, trxA, murG, thiK, tsaE, asnS, cbrC, uvrC, hscA, yneG, pnp, obgE, yihD, rtcB, speA, ribD, rnpA, hscC, ubiX, yddJ, xseA, stpA,
ygaV, cspC, dsbC, lldD, grxD, rnr, degS, rhlE, psuK, rpoA, tauD, cspB, mazE, yhbQ, rluB, rlmH, cspA, rimO, rpsF, rpoH, rsuA, mdh, fimB, murR, sfsB,
nei, ycgM, dcyD, rpoD, fldB, hupA, rpsO, wcaK, dinG, minC, rlmN, cspG, yeeZ, ydiE, CSD, yhaK, trmB, rpsC, rsmB, rpmC, fis, rpsE, yhfS, hfq, rhlB,
ydjF, rpsL, rluC, hslR, der, dsbG, hofQ, suhB, damX, spoT, ispF, rplD, alkA, ftsZ, rlmE, ispU, ybeY, rpsI, msyB, yjaA, nikE, mcrA, glpD, elaB, cobB,
rplJ, ybiA, rpsS, yafO, dam, groL, ydhW, rlmJ, ybgC, rplB, rcsB, arfB, ychJ, eutJ, ssb, rsmC, hisI, narG, kdsA, yedK, CTSE, rpsA, tig, rsmI, fmt,
ycgL, trpS, prs, rpsG, rplP, yeaO, nusG, ydjA, rimL, dicA, fkpA, sxy, deaD, rpsD, ulaR, ybjX, fabZ, ycjX, rplA, lpxD, infC, rppH, kbaY, nusA
